Organism: Canis lupus familiaris
Source: Gene Ontology annotations
Aspect: molecular function
Evidence codes: IEA electronic annotation

Genes annotated directly (1):
- CDK9 (cyclin dependent kinase 9): enables, IEA

GO term: histone H1-4S187 kinase activity
Catalysis of the reaction: histone H1-4-serine (position 27) + ATP = histone H1-4-phosphoserine (position 27) + ADP.
Identifier: GO:0140191
Parent terms: is a protein serine/threonine kinase activity; is a histone H1 kinase activity
